Organism: Drosophila melanogaster
Source: FlyEnrichr library GO Biological Process GeneRIF
Set type: genes linked to the term through PubMed papers that mention both

Genes (11):
PGRP-LC, GILT1, Tep4, GILT3, Tis11, Fur1, nub, CecA1, Myd88, 192347, GILT2

Gene set: negative regulation of defense response to bacterium (GO:1900425)
